Transcription factor: ZNF311 (zinc finger protein 311)
Species: Homo sapiens
Database: ChEA3 tissue library, colon
Content: genes co-expressed with the factor in samples of this tissue

Co-expressed genes (300):
FRG2LP, RP11-80F22.8, MYO16, SRP72P1, GALNTL5, SALL4P7, MFN1, ADAM18, ADAM7, CCND3P2, SRRM1P2, DDX6P2, RNF212B, MGAT4EP, THUMPD1, ZNF705D, BNIP3P41, CTC-429C10.7, ZAN, RP5-966M1.4, FAM231C, CTD-2583A14.1, PRSS46P, CTC-441N14.4, RP4-775D17.1,
POTEC, RP11-407P18.1, ANKUB1, GDPD4, PRAMEF30P, FBXL21P, PIWIL3, MEIG1, RAB28P4, NDUFA9, CFAP57, SERPINB13, PTPRT, RP11-31K23.1, RP11-101B14.1, MMP27, CCNQP1, ZNF705G, TRIM60P3Y, C8orf74, RBMY2GP, USP9YP4, RP11-11A5.1, DBT, RP11-325K19.2,
ADAM2, ANKRD30A, SLC15A5, DDX4, TPTE, TYR, TOPAZ1, HMGB3P2, RP11-486M3.2, DELEC1, RP11-399D15.1, FRMPD2, RP11-68D16.1, TTL, SLC35G3, HTRA4, RP11-163G10.4, CTD-3020H12.3, RP11-84O12.2, OR52R1, KRT27, SPTA1, PRY, RP11-536C10.26, RP11-503I22.2,
OR9N1P, RP11-230C9.1, CNN2P8, LYRM7, CCDC169, ATF1P1, KCNMB3, PLEKHA1, A2ML1, CTC-512J14.5, SSU72L6, RP11-597D13.7, RP11-463H24.1, RGPD4, ZNF780A, AACS, BRS3, DEFB127, ZNF565, RP11-106D4.3, TMEM225, AC016561.1, ACTR3B, OR4D1, AC008072.1,
VN1R7P, TMEM68, SEC14L5, KLF17, RPL3L, GOLGA2P9, ELF5, RP11-15P13.1, GOLGA8G, DNM1P46, AGBL1, GPR137C, RNF10P1, TET1P1, PKHD1, MED15P7, NOPCHAP1, TRIM64C, TMPRSS11F, GATAD1, SPATA3, GALR1, ZNF234, DSCAM, TMPOP2,
XXBAC-BPG299F13.16, RP11-175I17.6, L2HGDH, RP11-179H18.8, AVL9, TMPRSS11B, RP11-362F19.2, PUS7L, MYO18B, RP11-267N12.2, RPP14, ANO3, CREG2, ZNF37BP, ZNF658B, NME9, RBM28, AC097533.1, RP11-574M7.1, Z95704.3, RP11-449J3.3, RP11-589F4.2, CCDC83, C1GALT1P2, ZNF285,
KRT18P59, VN1R35P, RP11-38O14.5, ZNHIT3, ZNF847P, OR10K2, TRIM49B, GPALPP1, ZC3H14, AC105399.2, ITGB3BP, AC009965.1, GPR157, ZNF630, RP11-726G23.12, RP11-368N21.1, PPIAL4G, NAPG, RDH16, ZC3H11D, BPIFC, OR8B6P, ADI1, TMEM106B, OBSCN-AS1,
RP11-416K24.1, PPP3R2, EEF1AKMT3, Z84721.4, HYDIN, PIWIL2, AQR, SLC5A4P1, OR2AL1P, RP11-408E5.4, AP003068.18, CPSF2, FAR2P1, SLC30A8, ZNF555, AC105443.2, RP11-159H20.3, NPHP1, GRHL1, EFCAB6, COL6A6, DNAH3, DGKE, AP002962.1, ANKRD20A19P,
CRISP1, YIPF6, RPL6P9, CDH12, RP11-344P13.3, SLC22A11, TRAPPC3L, VPS54, SEC14L3, ZNF471, COX18, RP11-223J15.2, DPY19L2P1, TAAR2, NNT, UBE2D3P4, TRIM4, IARS2P1, ANKRD20A8P, TTC34, ATP5F1AP10, CTD-2206N4.4, RP11-163O19.16, EFCAB3, GLIPR1L2,
CLUHP8, ELSPBP1, TMEM213, CLRN2, ODF1, CRPPA, MACROD2, RP3-455E7.1, RP11-474C8.3, TLR12P, ALDH7A1, PDE6A, SUN5, SPTLC3, TBC1D29P, IGFL4, KNOP1, PTGR3, PNLIPRP1, VN1R76P, FBXO15, EPPIN, STK31, CFAP69, SPAG11B,
NFS1, ZNF37A, CTCFL, NXNL2, ZNF763, PA2G4P2, UGT8, GTF2IP7, GVINP2, RP5-930J4.5, RPS4XP5, RIMKLA, CCDC148, ZP2, ATP8A2P3, CNTNAP2, RP11-78E6.1, NR1H5P, ZIM2, SCART1, RP3-509L4.3, CTB-47B8.4, TBC1D7, FAM151B, RPSAP24,
FAM197Y6, SLC66A2P1, OR5AP2, COA7, PRKAR2A, RP11-506K19.2, MTPAP, ZNF72BP, KCNV1, TCP10L2, CTBP2P2, TECRL, OR51V1, RP11-484L7.2, LINC02914, ANKRD18B, OPALIN, PGBD2, CHRM5, AKR1B15, ZSWIM5P3, CSMD3, CAPZA2, TPH2, RSPRY1
